Pbrm1 (polybromo 1) (part 3 of 4)
Mus musculus, TFLink, small- and large-scale evidence

Targets, continued:
Khsrp, Ubqln4, Paxip1, Ildr2, Ube2f, Zdhhc18, Nme7, Dph3, Aass, Mon1a, Nudcd2, Itpka, Erlin1, Tead2, Zfp667, Gramd1b, Rnf122, Zfas1, Klhdc8b, Actg1, Sstr2, B3galnt2, Slc25a46, Ptgr2, Fgfr3,
Ctcf, Dnajb12, Rnf149, Slc39a4, Dpyd, Zswim1, Tmem168, Gcgr, Dsg2, Slc19a2, Epha4, Or4d11, Hbs1l, Atg12, Sgk2, Nelfe, Gng5, Ramp2, Acad12, Slco3a1, Cchcr1, Nptn, Sdhaf3, Fancc, Mx1,
Gde1, Mtnd4, Gsr, Ubald1, Adgrl1, Bltp3a, Chkb, Uty, Lmf2, Tradd, Tnfaip2, Atp1b1, Me2, Syp, Ppp1r36dn, Npm3, Spop, Gnb1, Scaf8, Tmem214, Greb1, Sf3b3, Mcl1, Lratd1, Avpi1,
Stard3nl, Phf19, H2ac13, Kti12, Cnot9, Lcmt1, Cage1, Fbxo32, Dctn6, Fkbp9, Cdh24, Dnaaf10, Rnf169, Frs2, Cdk5rap2, Usp15, Plk1, Dtx4, Pmm1, Parp3, Cyria, Cdnf, Rfk, Shfl, Vps51,
Zfp322a, Npb, Scn1b, Cmbl, Tmem268, Zmynd15, Itpr2, Cercam, Itfg2, Znhit3, Obsl1, Clu, Tex2, Emd, Mtmr7, S1pr5, Map3k1, Dpcd, Tatdn2, Scly, Maoa, Tmed7, Lig1, Slc35g1, Fam124a,
Bmpr2, Oma1, Klkb1, Ppig, Smg7, Pklr, Supt5, Evpl, Actr1b, Cct3, Dbil5, Mob1a, Unc13b, Cgn, Map7d1, Ift140, Gsdme, Scyl2, Rwdd4a, Trpt1, Pcif1, Maf1, Otc, Ccbe1, Egr2,
Klhl17, Atg3, Zscan26, Ubac2, C3, Zfp511, Adamtsl5, C1qbp, Grid2ip, Cpne1, Wnt5b, Zc3h7a, Rbbp4, Dpp8, Rpsa, Slc27a2, Xpo6, Dtx2, Klf3, Mamdc4, Ppil6, Wdr77, Tssk6, Ggta1, Cep55,
Tmem259, Rnf20, Tollip, Shf, Lrrc63, Dmac2, Tm6sf2, Zfp36, Armcx5, Naxd, Miga2, A830005F24Rik, Arid5a, Pctp, Gjc2, Zfpl1, Pheta1, Rpl37, Sgpp2, P4ha3, Ppt2, Dcaf15, Dis3l, Gsx1, Zfp598,
Nup58, Kat14, Got2, Rest, Mcoln1, Dnm1, Mrps10, Src, Kank3, 3110070M22Rik, Etv1, Pdik1l, Zfp207, Larp7, Siral2, Slc19a1, Eif3g, Clcn5, Atp6v1c2, Sp1, Chp1, Pfkp, Zfp595, Ubr5, Fam227b,
Ifi47, Rab40b, Emc2, Ttpa, Slco1a4, Tmco1, Vta1, Tmem50b, Luc7l2, Lpar1, Myadm, Dnajc5, Ttc13, Ube2l6, Cgas, Stard13, Polr1g, Cry1, Zfp1003, Mrpl2, Anapc7, Deaf1, Cand1, Ptpn1, Parp6,
Rdh16, Crb3, Zpbp, Zfand1, Arhgef28, Ccdc68, Snrnp27, Ccp110, Mrps24, Atl2, Tm7sf3, Map4k5, 9430015G10Rik, Rpl22l1, Caprin1, Plcxd2, Lsm3, Prmt7, Pold3, Ankrd55, Sec24c, Agfg1, Zswim3, Plag1, Spint1,
Ugt2b35, Tspan31, Tamalin, Zfp947, Surf4, Cyrib, Ezr, Gfm1, Tmf1, Map3k15, Reps1, Ampd2, Snx7, Zfp236, Adh6a, Zfp560, Syt5, Thoc7, Cxcl10, Cul2, Syt14, Itgb3bp, Fam89a, Btg1, Tdrd1,
Otub1, Lrrc66, Tmprss4, Tgoln1, Itpr1, Lmbr1l, Marveld3, Dera, Itga8, Bbc3, Tmem184a, Cct6b, Ugt1a9, Btnl1, Vps13d, Sharpin, Adck5, Ninl, Rab11fip1, Cnnm3, Dtd2, Hspb6, Ifnl2, Ces1c, Tbcc,
Med15, Ppm1j, Rps3, Fbxo43, Ccdc122, Zbtb48, Lrrcc1, Raf1, Triap1, Bmp7, Upp1, Mbd5, Abitram, Porcn, Zfp579, Vegfc, Pde5a, Ndrg3, Ankrd37, Gm28041, Raly, Tmx3, Kcnk6, 9130008F23Rik, Emp1,
Bysl, Pglyrp1, Cys1, Ranbp1, Ubqln1, Nol11, Gatad2b, Mrps18b, Myo1c, Gaa, Tmc5, Commd7, Mpp1, Zfp791, Arl6ip5, Nadsyn1, Tmem67, Tmem203, Gm27021, Ipp, Niban2, Sgk1, Rhbg, Ncapg2, Scrt1,
Insig1, Gsto1, Rpl18a, Fbln1, H2ac21, Pigu, Rpusd4, Cops5, Armc1, Prelid3b, Amd1, Grem2, Zfp715, Prdx5, Frs3, Zfp719, Hjurp, Gsk3b, Lipg, Psmb5, Rnasel, Slc39a5, Zfp629, Rrn3, Samd10,
Kiss1r, Fibcd1, Rbm28, B4galt1, Tbc1d17, Il10rb, Tpgs1, Ywhaq, Tspan8, Tlr1, Ccdc18, Nit1, Atg16l1, Ppil1, H2bc18, Dmtn, Mia2, Gm37988, Jph4, Atic, Pde4c, Gpt2, 4930550C14Rik, Akap10, Bet1,
Tmem79, Bmi1, Iqcb1, Ccn1, Socs3, Syk, Uxt, Hspe1, Nek4, Cwc25, Parp9, Itm2b, Bloc1s6, Pmm2, Mgat5b, Zfp260, Polr2d, Arpc3, Cxxc1, Usp28, Nrf1, Farsb, Ppia, Fam43a, Ice2,
Snd1, Kif4, Ciao3, Nras, Slc10a1, Csnk1g1, Gmfg, Abcb4, Unc5b, Pgk1, Rgs19, Usp38, Tsfm, Itprid2, Cpox, Mrps33, Ankrd26, Abhd18, Tmem184c, Proser3, Dlx1, Alkbh8, Ugt2b36, Osbp, Creb3l2,
Pear1, Rars2, Sema4c, Arf5, Ccne1, Drg1, Adck2, Gm10644, Isyna1, Cab39l, Tuba1b, Dcun1d4, Trim3, Ubn2, Mthfd2, Znfx1, Eml4, Cep250, Ak6, Zfp456, Asb7, Ahcyl2, Drc8, Borcs6, Ilrun,
Tcf3, Mafk, Tbc1d10b, Frmd4a, Fahd2a, Uba5, Riok1, Rfx3, Xpo1, Mrpl32, Trmo, Parn, Dstyk, Nol8, Btbd2, Stxbp1, Nherf1, Rab3b, Tmem14a, Gcdh, Large1, Lhfpl2, Col15a1, Polr1h, Mrpl9,
BC025920, Ptpn23, Gem, Cyp2d26, Cyb5r1, Slc20a2, Ppox, Cfap65, Pld2, Ccnl1, Ccl26, Rpl27, Gm20390, Ttc39a, Stxbp3, Lgals9, Arsg, Tcp1, Ubac1, Lonp1, Gnpnat1, 4930522L14Rik, Zbtb16, Cdca7, Ciz1,
Sgo1, Fa2h, Traf7, Hey2, Cystm1, Tars2, Ppp1r10, Dvl2, Zfyve16, Lbr, Med13l, Rab29, Uroc1, Kcnh6, Gcsh, Dut, Eloa, Litaf, Zfp949, Bmp1, Rpl13a, Cd2bp2, Uqcc4, Sult1a1, Cyp2r1,
Zfp628, Foxm1, Commd8, Fer1l4, Cep290, Tinag, Foxj1, Cldn7, Tatdn3, A930004D18Rik, Cbx2, Samd14, Ap4m1, Pank2, Zfp217, Cdc37l1, Zfyve26, Spin1, Relch, Vangl2, Podn, Tmsb10, Ilk, Lrrc75a, Zfp800,
Krt80, Ehmt2, Fgf9, Cby1, Rnaset2a, Etfrf1, Rpl8, Atg4a, Leap2, Card11, Degs1, Krt222, Wdhd1, Srd5a1, Phactr2, Vamp4, Slc25a23, Acot2, Ccne2, P2rx4, Nipsnap2, Hpgd, Kif18a, Cd151, Cfap70,
Metap1d, Pomp, Slc35e2, Recql, Mxd1, Snta1, Zfp358, Kctd21, Bacc1, Prom2, Man2c1, Tm2d1, Adpgk, 6820408C15Rik, Ppp1r15b, Nabp1, Sipa1l1, Med26, Anapc15, Gstp1, Hypk, Ttll1, Snx1, Elob, Itpripl1,
Mks1, Rhbdf1, Dok2, Tcf7l2, Fcsk, Ptprn2, Sncaip, Sowahb, Egr1, Ska1, Nmbr, Mau2, Ube3a, Josd2, Tarbp1, Zfp786, Zfp26, Gid4, Ccar1, Dysf, Kif23, Fbxo30, Cep112, Zfp512, Ap1s3,
Dock5, Samd5, Mtif2, Nr4a3, Fbxo5, Fam89b, Mmab, Rab26, Psma1, Tmem236, Nup133, Zfp608, Prr7, Zfp970, Atp6v1e1, Unc50, Guca2a, Gdi2, Vti1b, Mettl8, Vwa2, Dennd6b, Cwf19l2, Plekhg3, Ercc2,
Rps11, Furin, Nlrp6, Csde1, Dmgdh, Golga1, Mmp17, Ece1, Creld1, Cdc40, Crocc2, Ipmk, Yy1, Tdp2, Mmgt2, Thumpd3, Pdpk1, Akr1e1, Ggt1, Ccna2, Cdca8, Jam2, Stx2, Rps15, Klk1,
Ascc2, Plk3, Harbi1, Fcgr3, Vps53, Zmat1, 6330409D20Rik, Nudt12, Scd1, Uxs1, Golga3, Laptm4a, Ice1, Bckdhb, Sfxn5, Derl2, Rnf19b, Opn1sw, Timm50, Hmces, Cped1, Nedd4l, Unc93a, Tsen15, Akr1b7,
Gm5431, Orm2, Gtf2e2, Tlk1, Mybpc2, Sectm1a, Nat8, Pcdh8, Rap1b, Bora, Exo5, Rnf41, Zbtb24, Plpbp, Poldip3, Wdr5b, Tars3, Ncaph2, Il17d, Atp6v0e2, Mab21l4, Fam91a1, Trim41, Nipal1, N4bp2,
Cenpi, Sp2, Ly6g6c, Slc26a6, Rab7, Rbl2, Ssh2, Snx15, Stx16, Tent5b, Hcfc1, Vps28, Prdm9, Tspan10, Flacc1, Ppp2r3c, Zfp442, Rhebl1, Btbd1, Carm1, Proser1, Snapc1, Mettl23, Acss3, Plbd2,
Prodh2, Smad2, Eri3, Plekha2, Fzd3, Ccdc138, Acox2, Slit2, Znrf1, Pikfyve, Vkorc1l1, Fbh1, Mettl3, Slc9a8, Kmt5b, Dao, Ptgr3, Slc25a11, Ogfrl1, Fam53b, Slc6a12, Chd1, Atg16l2, Klhl20, Lama5,
Mark3, Pkn3, Lbp, Mims1, Slc15a4, Plec, Mycbp, Selenoi, Rab27a, Atad3a, Ppme1, Stambp, Slc38a12, Nsmce3, Cndp2, Afp, Ift54, Creb3, Capza2, Kif9, Hars2, Invs, Brms1, Syt8, Prn,
Mars1, Ivd, Fam53a, Cyfip2, Dek, Tdp1, Glt8d2, Sh3bp5l, Ubxn10, Btnl6, Arpin, Lrmda, Cd83, Cmss1, Armc5, Efna1, Lrr1, Cib1, Mettl2, Rab5c, Phf11, Slc30a2, Uba1, Trappc2b, Ankib1,
Rdh7, Bicdl1, Myb, Ssu72, Ak3, Eif3d, Chchd2, Zfp143, Picalm, Togaram1, Cep104, Uspl1, Prelid3a, Atmin, Mrpl47, Flii, Cnot1, Igfbp4, Prdm2, Pik3r2, Rbms3, Slc16a13, Ccdc87, Pigg, Sltm,
Asah1, Nars1, Madd, Mrap, Atp13a2, Arg2, Hacd1, Cbr3, Diaph2, Cimap1b, Orc1, B4galnt2, Aff4, Retreg2, Taf6l, Gtf2e1, Syt9, Lyrm1, Gper1, Rcor1, Il6ra, Ptges3l, Ambra1, 4933406P04Rik, Ubxn7,
Fbxo7, Zmym2, Desi2, Zfp12, Arhgap39, Leo1, Pcmtd1, Adm, Htra3, Dcp2, Arhgef10, Hmgn2, Asxl1, Smarce1, Cbfb, Fzd7, Stk39, Pfn4, Spryd3, Amy1, Notum, Gm10719, Yeats2, Mtpn, Stt3b,
Fam162a, Arhgap31, Plekho2, Ces2h, Mtpap, Spata3, Zfp251, Osbpl7, Nbdy, Idh1, Tbl1xr1, Lsm12, Alyref, Sct, Lamtor5, Phf8, Naa38, Galnt6, Msh5, Exoc1, Mlxip, Lamp2, Trappc2l, Alkbh3, Ythdf1,
Snx18, Cfap46, Mthfd1l, Ranbp2, P4hb, Stat3, Chuk, Msl1, Rin1, Lxn, Tbp, Brca1, Smim15, Crcp, Foxj2, Thbs3, Parm1, Kitl, Tmem161b, Zfpm1, Ssr4, Mrpl57, Kctd18, Gm28308, Mtmr3,
Tet1, Map4k2, Cp, Tomm34, Mtor, Cisd1, Cc2d2a, Rhbdf2, Cadm4, Hps5, Zfp169, Nudt16, Nop2, Lyzl4, Med11, Wapl, Tmbim6, Carhsp1, Cacybp, Oxr1, Ndufv3, Ndufs4, Atp11a, Trappc6a, Slc60a2b,
Gphr, Ifit3b, Nck2, Ipo7, Prkn, Sesn3, Ets2, Smyd3, Slc20a1, Cdc123, Dnajc17, Pabpc4, Ppara, Zfp879, Gripap1, Tbcel, Cep41, Trnt1, Frg2f1, Cln5, Mrps25, Arfgef1, Mknk2, Rarb, Cfap184,
Ski, Acot12, Zfp235, Rpl34, Aip, Trmt112, Colgalt1, Parp11, Unc13a, Mtarc2, Elmod2, Timm10b, Nif3l1, P3h4, E130116L18Rik, Arfip1, Cmc1, Tsc22d1, Cdc14a, Acads, Wdfy1, Proser2, Lsm8, Cd99l2, Poc5,
Ogfod3, Rims4, Cdk12, Mapkbp1, Mrps9, Lrrc8e, Psmg3, Zfp414, Pnpla3, Rdh10, Tmem176b, Mpv17l, Qtrt1, Cfi, Syt12, Sult1d1, Ube2z, Slc17a4, Foxo6, Eno4, Tlcd2, Asap3, H2ac6, Rnf227, Zmiz2,
Ppm1g, Sqor, Zfp1, Rsl1, Urod, Lman1, Sarnp, Pigw, Hsd17b11, Cc2d1b, Prcp, Med10, Knstrn, Mob3c, Hdac11, Rtn3, Rusc1, Chac1, Znhit1, Acaa2, Prnp, Zfp770, Raver1, Slc25a16, Slc23a4,
Rin3, Tinf2, Fbxo46, Bicd1, Gm42878, Mid1ip1, Fyb1, Cblb, Atoh7, Ppp2r5d, Clec16a, Smcr8, Pofut1, Npas2, Nfyc, Ajuba, Chsy1, Clic5, Abcb8, Spdl1, Commd1b, Lacc1, Eogt, Sh3bp4, Lcor,
Gm5468, Riox2, H2ac7, Kdg4, Ccnd2, Sqstm1, Ccdc112, Ppa2, Dkk4, Atad2, Cep57, Trnau1ap, Bfsp1, Zbtb8os, Agbl5, Asic3, Zfp763, Cep70, Zmym6, Plekhh2, Rps17, Prrg1, Tsku, Lyrm7, Tsc22d4,
Mblac2, Runx2, Cope, Gtf2h2, Ncdn, Asb6, Dbp, Acsl1, Cklf, Zhx1, Gcnt4, Haspin, Smarca4, Il6st, Padi2, Ddit4l, Ppargc1b, Serinc4, Wrap73, Cldnd1, Gabbr1, Serac1, Agap1, Pogk, Txnrd2,
Mtr, BC029722, Hgsnat, 4930408O17Rik, Hsd3b3, Grb10, Chmp1b2, Ophn1, Il33, Agpat5, Zfp281, Ubxn2a, Gpn3, Ngrn, Hars1, Rhobtb2, Rnf115, Mbnl3, Ppp1r18, Ndufa6, Kbtbd4, Denr, Ttc7, Arl1, Tomm20l,
Cd274, Kntc1, Bod1l, Sf3a2, Il15ra, Marchf4, Ccrl2, Crppa, Mroh8, Dcaf1, Pcca, Prkar2b, Nefm, Idua, Grk5, Polr2e, Chst14, Ppp1r37, Rhoa, Hint3, Ppp1r8, Snrnp40, Gp6, Sar1a, Slc5a9,
Arf6, Stub1, Zfp958, Abhd14a, Rxra, Traf5, Tent5c, Abhd3, Lrsam1, Galt, Mrps31, Prkacb, Ankmy2, Toe1, Rapgef6, Hspa1l, Ros1, Fadd, Cyp2c70, Mctp2, Ndufab1, Ei24, Mier2, Ap3s1, Shq1,
Hpdl, Nt5c, Gab3, Wnk1, Stradb, Itgb1bp1, Lamtor4, Nr4a2, Atp2c1, Btd, Prpf6, Qars1, Abca7, Spata45, Hsd17b2, Pex11g, Eif2b3, Adgra3, Hdac8, Smad3, Eif3b, Plekhs1, Paox, Dnm3, Cep44,
St3gal6, Jmjd8, Ube2n, Rnf181, Pgghg, Rgcc, Sgf29, Xylt1, Cdkn2d, Prss36, Stoml2, Arsb, Ccdc181, Igsf23, Nsun4, Anapc10, Itih1, Atxn7l3, Pabpn1, Cs, Mboat1, Tmem218, Mff, Iqch, Aatk,
Coq4, Kctd12, Camk1, Paqr7, Pkdcc, Ubqln2, Tmem41b, 6430550D23Rik, Nrdc, Rnf19a, Creb3l3, Bard1, Gcfc2, Casc3, Eps8, Rfc3, Bhlhe40, Ift81, Arhgef37, Zdhhc2, Gin1, Llph, Ttc4, Rpl11, Rraga,
Aamp, Calhm6, Zfp446, Rsph10b, Pls3, Vav3, Actr6, Hook3, Nono, Mpp7, Wdr45, Stk24, Mapk8ip1, Agmo, Dexi, Tnfaip3, Tspan33, Cmc2, Wdr38, Cabyr, Eif4a1, Nemf, Cpa2, Arel1, Srrd,
Zfp64, Atosb, Raph1, Dda1, Ints14, Dars2, Kmt5c, Nppb, Ada, Hipk2, Gng11, Ddx11, Msl3l2, Lmbr1, Gga1, Zfp109, Osbpl1a, Lif, Pdcl3, Ttll4, Prap1, Atp13a1, Ppm1l, Dnph1, Comtd1,
Ash2l, Nsdhl, Rragc, Mrpl38, Ppt1, Rpl31, Selenof, Zfp263, Mrps18a, Nat2, Ggn, Psme4, Katnbl1, Cyp3a13, Gimap1, Traf1, Dnase2a, Kat5, Jdp2, Gtf2f1, Nudt22, Gtf2i, Dock7, Dhx58, Anapc13,
Tbc1d24, Hlf, Mrpl21, Akap13, Tent5d, Pcsk4, U2af2, Apol9b, Cfap300, Stx1a, Kif16b, Cpsf6, Serpinb9, Slc35b3, Ism2, Dnajc27, Vps54, Zfp458, Eif2ak2, Ddb1, Arrdc3, Plekha3, Radil, Sc5d, Sumf2,
Cntln, Pdk2, Misp, Dennd5b, Gm10382, Tjp2, Ppfia1, Ccl6, Lrrc41, Kif3a, Fkbp1b, Efna4, Rfwd3, Rpl37a, Mef2b, Gfod2, Slc5a11, Pck1, Smim22, Snap29, Snupn, Rnaseh2b, Aadac, Araf, Slc35c1,
Grsf1, Stab2, Dhrs7, Niban1, B9d1, Nhp2, Tsen2, Tmem222, Srgap3, Desi1, Tst, Polr1e, Chac2, Yap1, Plau, Snrpb2, Auh, Mad2l1, Fancb, Mindy1, Chpf2, Ap1g2, Ints7, Pbx3, Ano10,
Mri1, Eml2, Pcid2, Scand1, Map3k5, Adamts17, Cfap97d1, Scamp2, Pi4k2a, Mfap3, Sumf1, Gm3411, Smad9, Cdk10, Vipas39, Taf1d, Copb1, Zbtb9, Hectd4, Trp53rka, Iqce, Itfg1, Lrrc8d, Fah, Spopl,
Pts, Zfp69, Brf1, Cks1b, Cd74, Pnpla2, Jmjd7, Tmed6, Mettl28, Fbxo42, Zfp974, Tns1, Sptlc1, Trnp1, Pstpip2, Pttg1, Mgat5, Ssbp1, Gid8, Pard6a, Metrnl, Zscan29, Agbl3, Cenpt, Pfdn2,
Chrna2, Duxf3, Hoxa2, Smim26, Zfp709, Mlh1, Neurl4, Ring1, Zzef1, Fam133b, Ark2n, Epas1, Zfp687, Depdc1b, Fnta, Gpalpp1, Ufd1, Pcdhgc4, Pou6f1, Vps37d, Eif2ak4, Slc9a3, Gipc2, Ddx39b, Osgin2,
Cdk20, Mthfs, Tesmin, Sir2l1, Garem1, Aar2, Shld2, Rnf113a1, Mtnd3, Nr6a1, Pithd1, Dock11, Atm, Ovca2, Btbd3, Spred2, Cdk18, Ubxn11, H2-T25, Zfp850, Enpp2, Pigq, Zfand4, Lama3, Gtpbp3,
Tex261, Itgb5, Chmp6, Rps7, Otulinl, Atoh8, Ckap2l, Rdh9, Mdm2, Pax3, Mybl2, Sec16a, Gm12185, Tmem35b, Cbx4, Rnpc3, Dnhd1, Rab34, Clic1, Nktr, Krtap24-1, Ptger4, Slc25a29, Gm10643, Emc9,
Slc4a4, Csad, Psmd10, Ndufs2, Atf7ip, Gm21985, Gstm3, Sult2a8, Ppa1, Cdc14b, Kif24, Ddx24, Phyh, Eny2, Ocrl, Lca5, Rnf123, Bscl2, Gm2a, Map3k3, Zfp472, H2-Q7, Pmepa1, Memo1, Abce1,
Abhd4, Il4i1, Acot11, Ddx19a, Htr1d, Rabl2, Tm4sf5, Slc35b4, Hook2, Eci3, Zfp516, Celf6, Hnrnpul2, Snrnp70, Arl6, Dnaaf4, Liat1, Dclre1b, Akt1, Ftl1, Ankfy1, Snip1, Bmp2k, Arvcf, Zcchc17,
Gm28044, Phxr2, Fzd1, Lrrc46, Tlr5, Ndufaf6, Skic3, Ift122, Tdg, Fyttd1, Tppp3, Dynll2, Pomgnt1, Gm10300, Oaz2, Mier3, Papolg, Grk3, Inpp1, Epb42, Ltc4s, Kantr, Prx, Cbl, Slc7a7,
Ints3, Ccdc162, Tent4b, Slc7a6, Flrt3, Ankhd1, Atp1b3, Ankef1, Agt, Sec31b, Gpr3, Polg, Zscan2, Tmbim4, Plpp6, Samd9l, Skp2, Ccser2, Ifitm2, Yju2b, Nifk, Rtn2, Ddx47, Stk32c, Plekhm2,
Gm14305, Pck2, Tec, Clk2, Scml4, Llgl1, Myc, Hagh, Mpc2, Apol10b, Zbtb2, Xrcc1, Dcakd, Nubp1, Kdm5a, Pa2g4, Elp5, Sat1, Armh1, Mycn, Epdr1, Bbs7, Sdhb, Ak8, Slc71a2,
Fam193b, Aldh7a1, Saa4, Map3k4, Pwwp2a, Sufu, Ttr, Nme1, Cux2, Dmxl1, Garnl3, 2210016L21Rik, Tmem120a, Ppp3cc, Brdt, Mettl25, Hmbs, C2cd5, Lrrc40, Slc22a5, Rps25, Slc22a15, Hspbap1, Acsl4, Rgs10,
Ppib, H2-Aa, Bmal1, Sfi1, Pierce2, Klhl10, Nr2c2, Klhdc4, Arhgap45, Retreg3, Tm2d3, Kctd2, Chd9, Larp4b, Abhd8, Cyren, Pex7, Fam199x, Tmem238l, Stard8, Uchl4, Ap1m1, Trip11, Vars2, Tmem176a,
Gclm, Pah, Kcnc1, Zfp160, Trp53i13, Cdc42ep5, Gramd2a, Asap1, Ccna1, Kremen1, Pde11a, Sf1, Cdk17, Necap2, Spag1, Fbp2, Mcur1, Fmo1, Cars1, Sfxn1, Heatr1, Loxl3, Bag2, Trabd, Rbm6,
Cat, Ccdc85c, Ppdpf, Cyp4b1, Mdfic, Hirip3, Rpa1, Dazap1, Paip2b, Washc5, Timm22, Macir, Card14, Pitpnm1, Acy3, Sdk2, Rcan3, Lipt1, Dimt1, Tmem170, Dcp1a, Card9, Gm10447, Rnf128, Tbxas1,
Smarcad1, Ergic3, Pde3b, Cmpk1, Meaf6, Gapdh, Banf1, Atp6v0e, Daam1, Morc3, H2-Q10, Grpel1, Zbtb18, Pold4, Resf1, Slc10a4-ps, Pik3r3, Fip1l1, Zfp606, Mink1, Entpd5, Tepsin, Ubxn8, Coq8b, Acaca,
Tcerg1, Lap3, Sh3rf2, Zfp148, Creld2, Ddo, Xkr6, Nr3c2, Rnf144b, Trappc4, Rfc2, Mycl, Gm29609, Park7, Usp4, Akap11, Eno1, Plod3, Il15, Tgfbr1, Afm, Slc2a6, Gltp, Faap100, Phldb2,
Zfp558, Ppp1r14b, Tlr4, Strada, Dnaja1, Xylt2, Fbxo25, B430218F22Rik, Pkp1, Polr1f, Atp6v0a2, Fcer1g, Rad54l, Gfm2, Opa3, Camk1d, Gdpd5, Rpl10a, Usp32, Cndp1, Irf2bp2, Slc12a6, Sun1, Mrps21, Antxr2,
Scnm1, Usp20, Pxmp4, Exosc7, Syf2, Thap2, Tefm, Nptx1, Xdh, Htatsf1, Dyrk2, Ewsr1, Nkiras1, Hs2st1, Snx13, Tardbp, Lats1, Shisa4, Uqcr10, Zfp740, Ccpg1, Gpr137, Bptf, Adhfe1, Cog7,
Stat5a, Bap1, Dcaf4, A130057D12Rik, Wdr74, Vipr1, Wtap, Rnf10, Actrt3, Rnmt, Tmcc3, Dennd11, Chmp1a, Calcrl, Ccnt1, Plekha7, Ybx1, Cnep1r1, Dhcr24, Rps8, Pum2, Lrrc20, Umad1, Med9, Sh3kbp1,
Dck, Trhde, Thnsl2, Snx32, Cdadc1, Nsmf, Sgsh, Gm6658, Ssmem1, Col28a1, Enpp1, Nme9, Orc5, Pip4k2c, Fam81a, Ppp1r14a, Ern1, Psmb3, Pcgf2, Stim1, Map6, Mrpl51, Coq6, Hsbp1, Apobec3,
Ccdc9, Chp2, Zkscan16, Cdk5, Exoc3, 1700020L13Rik, Ostc, Dok1, Qtrt2, Wdtc1, Rapgef2, Adra1b, Tacc2, Rpl32, Inip, Wdr18, AI987944, Matn3, Pmf1, Hacd2, Pitx3, Ifngr2, Ino80b, Mcu, Fbxl18,
Rell2, Mgat4b, Nat8f5, Tmem267, Arrdc1, Pgam5, Pdxp, Asrgl1, Aldh9a1, Zfp28, Mxd4, Mdfi, Clpb, Ticam2, Sema5a, Pnn, Tgtp2, Ube2g1, Stx8, Dnajc9, Trmt44, Idh2, Rrs1, 1810010H24Rik, Sdr9c7,
Gm5464, Timm44, Ccdc92b, Mex3c, Slc35a3, Ehd1, Aco1, Eps15, Crls1, Dhx8, Prdm10, Amdhd1, Traf3ip3, Zfp961, Cenpn, Hdgfl2, Abhd11, Zfp937, Tjp3, Rpap1, Polr2f, Abca1, Hepacam2, Mccc2, Nmt2,
Cdc42ep3, Ift38, Gm11168, Stard6, Slc5a1, Gpr25, Mpzl2, Blzf1, Atf3, Pde10a, Naa50, Fam98c, Ppp1r13b, Rbpms, Slc35a2, Prpf39, Sack1e, Nt5dc3, Cibar1, Polh, Cep85, Tpcn2, Lsm7, Mdh2, Cyp2d34,
Gprin2, Tgm2, Prepl, Apmap, Peli2, Smc6, Rnf31, Thoc6, Actn3, Rbms2, Maged1, Pde7b, Pof1b, Cdhr5, Arhgef2, Slc12a2, Socs2, Chmp4b, Ptp4a2, Khdrbs3, Acsm5, Fmr1, Rab42, Slc22a7, Slc23a2,
Nol9, Snn, Abcb11, Gtpbp6, Oxnad1, Scyl1, Prr14l, Map3k21, Slc25a26, Pop5, Rev3l, Crem, Prcd, Gm10717, Ramacl, Eftud2, Rab17, Mthfd2l, Rps27a, Zfp65, Ddx25, Ryk, Prss27, Psmc6, Dll3,
Chmp2a, Zc3h14, Fscn1, Galc, Phykpl, Smim20, Psme3, Anapc16, Fgf11, Hacd3, Wwox, Mocs1, Cnot6, Nhlrc2, Ptrh2, Khk, Mre11a, Pwp1, Prps1, Abca4, Coq8a, Pfdn5, Cep126, Gltpd2, C1ql4,
Irak3, Gjb2, Senp1, Cmtm4, Nfrkb, Pramel12, Magohb, Wnk2, Unc119b, Mcm10, Il7, Smarcd1, Gxylt1, Dtnb, Herpud2, Hdac6, Trim47, Hspd1, Ttll12, Bcl11b, Gpr137c, Esrp2, Maob, Lin28a, Fam131c,
Rrp1, Nnt, Nop53, Wdr5, Pbx2, Nbeal1, Ebag9, Luc7l, Ube4b, Ngef, Zfp74, Rab36, Mapk1, Pigk, Nanp, Nln, Commd2, Vgf, Dus4l, Stn1, 4933430I17Rik, Sdc4, Puf60, Chst11, Ctnna1,
Prmt2, Papola, Mov10, Rbmxl1, Fcor, Fancm, Saa1, Scamp1, Atp5f1e, Cyp3a11, Hapln4, Mrpl10, Vrk1, Fbxw8, Prss41, Rhpn2, Mrm2, Mrpl33, Spaca9, Neurl2, Atad5, Exosc1, Inpp5b, Ank, Cep19,
Cyth1, Nfil3, Asb15, Ltv1, Pacrgl, Bcl7b, Adcy6, Slfn4, Srpra, Usp40, Hspa14, Ddx41, Zfp513, Edf1, Scn4b, Itm2c, Kcnj13, Zfp454, Pdcd6, Abr, Asap2, Eif4enif1, Osgin1, Tmem71, Hmg20a,
Cops7a, Sema4b, Coro1b, Usp8, Akr1c6, Phf12, Twsg1, Utp6, Dnaaf5, Itgav, Dapk2, Enc1, Ppie, Eid2b, Slc35b1, Ino80d, Slc49a3, Slc2a8, Sh2d5, Traip, Ccdc71, Hgh1, Tubb2a, Ndufb7, Usf3,
Acvr1b, Paqr9, Mrpl35, Leng8, Elof1, Fam131a, AW146154, Sap30, Prkaa2, Cdc23, Ndc80, Dcaf12, Kcnk3, Nckap1, Manba, F11r, Phf2, Rock2, Lypd6b, Wdr93, Sec11a, Gatad2a, Nckap5l, Pnpo, Cd14,
Trappc8, Rbm11, Xrcc2, Ddx56, Perp, Pxylp1, Tmx1, Rara, Serf1, Dync1i1, Hyi, Scamp4, Gpr17, Cyp1a1, Nbas, Tigar, Arrb1, Ttc41, Csk, Sesn1, Rab3gap1, Grhl1, Ech1, Moxd1, Agap3,
Sap30bp, Zc3hav1, Trim34a, Tbc1d13, Hmgcs1, Rnf5, Dnajc25, Gnl3, Slc33a1, Rpf2, Per3, Slc67a1, Ralgps2, Airim, Il13ra1, Pcyt2, Bcap31, Napa, Mrpl42, Mtmr12, Zfp87, Bola2, Ceacam10, Hebp1, Phf24,
Hddc2, Trim32, Selenbp1, Ints1, Rps12, Pik3ip1, Glis3, Wnt11, Slco2b1, Cdyl2, Ppp6r3, Cip2a, Syn3, Slx4ip, Fam216a, Gm49948, Reep4, Aoc1, Aldoa, Epn3, Wdr81, Cd36, Sowaha, Eif4a3, Mboat7,
Acsf3, Cdk19, Zfp703, Apex2, Ncbp1, Camta2, Cad, Cfap97, Txlna, Actb, Prkar2a, Tpp2, Fbxw2, Trim15, Zswim5, Spink4, Wdr41, Fam161a, Hspa5, Alg6, Vps13a, Sgk3, Pbrm1, Ube2v1, Ascc1,
Abi3, Rsl24d1, Dhx38, Epb41l4b, Slc35e1, Cebpg, Nf2, Tmem171, Minpp1, Pzp2, Prickle3, Arid1a, Zcrb1, Lrp3, Cacna1a, Nectin3, Sav1, Cct4, B9d2, Fes, Naip6, Utp23, Or51k7, Cck, Hk2,
Slc4a9, Usp24, Acyp1, Lonrf1, Spg21, Rpl26, Htra1, Fbxl5, Faf2, Dnttip2, Topbp1, Bdh2, Igfbp5, Selenbp2, Neurl3, Bcs1l, Ptprs, Nvl, Tmem263, Pelp1, Etv4, Hebp2, Asb1, Armc8, Lancl2,
Six1, Arl6ip6, Thumpd1, Zfp105, Fam217b, Havcr1, Sack1d, Ldha, Gbf1, Emg1, Fbxw17, Slx1b, Trub2, 3110001I22Rik, Icosl, Gm19684, Metap2, Rassf2, Hes2, Fras1, Nckipsd, Ctnnd1, Pex3, Amhr2, Irf9,
Pcdh17, Zfp277, Hunk, Ccdc43, Adgrg1, Cox6b2, Dusp12, Zfp704, Atp5mf, Phka2, St7l, Cpne7, Dis3, Mtfr2, Igsf11, Ift70a1, Hp1bp3, St3gal5, Apc, Bri3bp, Ormdl2, Srcap, Bahcc1, Cox7a2l, Naa16,
Rilpl1, Tie1, Kdm4b, Rps6kc1, Cbx5, Apela, Irak2, Slc25a53, Apip, Zkscan17, H2-Ab1, Ing4, Tatdn1, Ugcg, Arhgef16, Tmed5, Map3k14, Naxe, Mcub, Cnih4, Shroom1, Camkk1, Fam20a, Fbxw9, Rasa4,
Spart, Rrp1b, Polr3g, Msi1, Chpt1, Gle1, Rpp21, Mtnap1, Dnal4, Pcx, Eaf1, Tube1, Poc1a, Ncaph, Sec13, Amacr, Mlxipl, Foxa3, Fam229b, Ctbp1, Cd276, Atp6v1d, Gnl1, Bend7, Cfap36,
Ahsa1, Zbtb42, Slc6a19, Abi2, Mtln, Fam72a, Fzd5, Tmem164, Cfap74, P2ry1, Zfp810, Fam76a, Mst1, Kpna4, Lefty1, Ovol1, Cyp4f13, Sdc1, Rab1a, Baz2b, Rpp25, Kif19a, Adam11, Pomt1, Mcts2,
Trrap, Zbtb17, Pacsin2, Tent2, Zfp110, Azi2, Ccnt2, Ddt, Mecom, Gapdhrt, Smad5, Adss1, Cpm, Ndufa12, Ccdc163, Prickle4, Satb1, Dcaf10, Ogg1, F10, Nthl1, Smn1, Lrrc14, Cyc1, Clcn7,
Vdr, Tbc1d1, Herc4, Snx19, Rbm25, Smarcd2, Nol10, Ifi30, Tmem115, Snx16, Cdk5rap3, Rab4a, Nudt1, Pradc1, Pros1, Med22, Apeh, Eif4g1, Acbd5, Angel2, Hdac1, Uevld, Vwa8, Rpl9, Orai2,
Glce, Spg7, Adprh, Ikbke, Slc33a2, Mkrn1, Bcl2l11, Dhx35, Heatr5a, Lin9, Pofut2, Cep72, Eno2, Hnf4a, Pcdhgc3, Ssr3, Pdzd8, Hes1, Pcgf1, Wars1, Ripk3, Mocs2, Palld, Med31, Sanbr,
Eif5a2, Chpf, Ntmt1, Foxa1, Naa60, Mroh7, B3galt4, Plcb1, Nup50, Acbd7, Pnpt1, Cdpf1, Arb2a, Snx33, Anxa2, Arhgef5, Zfp609, Klhl35, Nme5, Nup37, Mcf2l, Mpzl3, Tmem143, Tpcn1, Rundc1,
Tango6, Rnf139, Chd2, Taok1, Rabggta, Dbf4, Zkscan5, Ttbk2, Fut1, Lypla2, Nt5c3b, Usp18, Gnaz, Tusc1, Tmem161a, Tecpr2, Gm28042, Nusap1, Ccni, 4930519P11Rik, Hinfp, Sde2, B4galt2, Rad51ap1, Tigd2,
Ddx39a, Acsl3, Atrn, Ssx2ip, Inafm2, Rc3h1, Hsdl2, Atxn3, Sf3b6, Yipf4, Mindy2, Pbld1, Nelfb, Ccdc146, Mettl14, Pkia, Clspn, Ikbkg, Slc39a14, Atp2b2, Supt20, Tmem52, Utp15, Ubap2l, Chek2,
Nf1, Gm20441, Srgap1, Adgrv1, Erp44, Slc43a2, Emc3, Ddhd2, Dglucy, Ppp3ca, Akr1a1, Trappc10, Gm20431, Ubl5, Med20, Marchf3, Aldh5a1, Stk25, Rfxank, Stxbp5l, Spint2, Itpk1, Sardh, Fmc1, Swsap1,
Pin1, Dbr1, A930002H24Rik, Baiap2l2, Eea1, Pdxdc1, Bcl2, Nnat, Ppp2r5c, Galnt4, Bpgm, Mospd3, C1d, Mrpl3, Birc6, Lemd3, Zfp7, Crybg1, Zfp963, Mien1, D130043K22Rik, Tmem243, Fbxo45, Kmt2b, Tox4,
Trabd2b, Tmem198, Dpp3, Baz2a, Rnf144a, Col23a1, Psmg2, Ildr1, Apbb1, Aktip, Tns3, Gm14325, 6430548M08Rik, Mon1b, Snrpf, Gsta5, Agpat1, Slc6a21, Shisa8, Hsd17b8, Trim56, Ythdc1, Fbxl21, Stk3, Zcchc9,
Pik3ca, Ces2c, Apoc4, Bid, Cops9, Ncoa1, Camk2d, Slc9a1, Pmpca, Zfp790, Virma, Slc26a3, Top3b, Ppargc1a, Mtch1, Snap23, Amer2, Ttll11, Omd, Os9, Rps27l, Cgrrf1, Pitpnm3, Scrn2, Rbp7
